ECI1
Homo sapiens, miEAA, miRTarBase mature

microRNAs (2):
- hsa-miR-155-5p
- hsa-miR-20a-5p
